TMED4
Homo sapiens, Harmonizome dataset Pathway Commons Protein-Protein Interactions

transmembrane emp24 protein transport domain containing 4.  (NCBI Entrez Gene Database, 222068)

Link: http://www.ncbi.nlm.nih.gov/gene/222068
Set type: interacting protein
Association: protein-protein associations from low-throughput or high-throughput protein-protein interaction data
Measurement: association by data aggregation

Genes (27):
TMED10, SPATS2, LRRFIP2, IK, ELAVL1, KIF14, TMED9, SSBP1, ECPAS, LGALS3BP, NRF1, SRPRB, CHCHD1, SMU1, SF1, CHCHD6, SLC25A3, TMED2, PPIC, MRPL42, TMED7, IKBIP, UBC, MPG, MRS2,
GORASP1, GPATCH4
